# ovoid vertebral bodies

Organism: Homo sapiens
Source: Harmonizome dataset HPO Gene-Disease Associations
Set type: phenotype
Association: gene-phenotype associations by mapping disease genes to disease phenotypes
Measurement: association by data aggregation

When viewed in lateral radiographs, vertebral bodies have a roughly rectangular configuration. This term applies if the vertebral body appears rounded or oval. (Human Phenotype Ontology, HP_0003300)

Genes (21):
- HGSNAT (heparan-alpha-glucosaminide N-acetyltransferase)
- GALNS (galactosamine (N-acetyl)-6-sulfatase)
- PCYT1A (phosphate cytidylyltransferase 1A, choline)
- SMARCAL1 (SNF2 related chromatin remodeling annealing helicase 1)
- IHH (Indian hedgehog signaling molecule)
- GLB1 (galactosidase beta 1)
- GNPTAB (N-acetylglucosamine-1-phosphate transferase subunits alpha and beta)
- GNS (glucosamine (N-acetyl)-6-sulfatase)
- COMP (cartilage oligomeric matrix protein)
- ABCC9 (ATP binding cassette subfamily C member 9)
- NAGLU (N-acetyl-alpha-glucosaminidase)
- NPR2 (natriuretic peptide receptor 2)
- TBX15 (T-box transcription factor 15)
- SBDS (SBDS ribosome maturation factor)
- COL2A1 (collagen type II alpha 1 chain)
- SLC35D1 (solute carrier family 35 member D1)
- SGSH (N-sulfoglucosamine sulfohydrolase)
- B3GALT6 (beta-1,3-galactosyltransferase 6)
- ARSB (arylsulfatase B)
- MATN3 (matrilin 3)
- FBN1 (fibrillin 1)

Link: http://compbio.charite.de/hpoweb/showterm?id=HP:0003300
